Relations of Homo sapiens RNASEH2A in curated interaction databases, through Pathway Commons

RNASEH2A interacts with AGPAT1 (IntAct/BioGRID) [PMID 26186194, 28514442, 33961781]; AP1M1 (BioGRID) [PMID 26344197]; BPNT1 (IntAct/BioGRID) [PMID 28514442, 33961781]; BRCA1 (BioGRID) [PMID 30560944]; BRCA2 (BioGRID) [PMID 30560944]; C19orf47 (IntAct/BioGRID) [PMID 26496610]; C6orf141 (IntAct/BioGRID) [PMID 28514442, 33961781]; CDK10 (BioGRID) [PMID 26186194]; COG2 (IntAct/BioGRID) [PMID 26496610]; CSTPP1 (HPRD) [PMID 16189514]; CUL3 (BioGRID) [PMID 35563538]; DDX39B (IntAct/BioGRID) [PMID 26496610]; DECR2 (IntAct/BioGRID) [PMID 26496610]; DMXL1 (IntAct/BioGRID) [PMID 26496610]; DNAJA1 (BioGRID) [PMID 35271311]; DNAJA2 (BioGRID) [PMID 35271311]; DOCK6 (IntAct/BioGRID) [PMID 26496610]; DUSP16 (BioGRID) [PMID 33961781]; EDF1 (BioGRID) [PMID 26344197]; EPHA4 (HPRD) [PMID 12775584]; ESR1 (HPRD) [PMID 15604093]; ESRRG (HPRD) [PMID 15604093]; FAM136A (IntAct/BioGRID) [PMID 28514442, 33961781]; FAS (BioGRID) [PMID 34917906]; FBXW11 (BioGRID) [PMID 25515538].
RNASEH2A interacts with FEN1 (BioGRID) [PMID 35271311]; FYTTD1 (IntAct/BioGRID) [PMID 26496610]; H2AX (BioGRID) [PMID 30560944]; H2BC10 (IntAct/BioGRID) [PMID 25281560]; H2BC4 (IntAct/BioGRID) [PMID 25281560]; H2BC6 (IntAct/BioGRID) [PMID 25281560]; H2BC7 (IntAct/BioGRID) [PMID 25281560]; H2BC8 (IntAct/BioGRID) [PMID 25281560]; H3C1 (IntAct/BioGRID) [PMID 29568061]; H3C10 (IntAct/BioGRID) [PMID 29568061]; H3C11 (IntAct/BioGRID) [PMID 29568061]; H3C12 (IntAct/BioGRID) [PMID 29568061]; H3C2 (IntAct/BioGRID) [PMID 29568061]; H3C3 (IntAct/BioGRID) [PMID 29568061]; H3C4 (IntAct/BioGRID) [PMID 29568061]; H3C6 (IntAct/BioGRID) [PMID 29568061]; H3C7 (IntAct/BioGRID) [PMID 29568061]; H3C8 (IntAct/BioGRID) [PMID 29568061]; HSPA1A (BioGRID) [PMID 33961781]; HSPA1B (BioGRID) [PMID 33961781]; HSPA7 (BioGRID) [PMID 33961781]; HTRA2 (IntAct/BioGRID) [PMID 31617661]; IARS2 (IntAct/BioGRID) [PMID 26496610]; ICAM5 (IntAct/BioGRID) [PMID 26496610]; IMMP1L (IntAct/BioGRID) [PMID 31617661].
RNASEH2A interacts with IMMP2L (IntAct/BioGRID) [PMID 31617661]; INPP5B (IntAct/BioGRID) [PMID 26496610]; IPO7 (BioGRID) [PMID 22863883]; ITLN1 (BioGRID) [PMID 26186194]; ITSN1 (BioGRID) [PMID 22939629]; KLHL1 (BioGRID) [PMID 33961781]; KLHL36 (IntAct/BioGRID) [PMID 26496610]; KPTN (IntAct/BioGRID) [PMID 26186194, 28514442, 33961781]; LAMA5 (IntAct/BioGRID) [PMID 26496610]; LGMN (IntAct/BioGRID) [PMID 26496610]; MAMDC2 (BioGRID) [PMID 26186194]; MAST1 (IntAct/BioGRID) [PMID 32707033]; MOV10 (BioGRID) [PMID 22658674]; N6AMT1 (IntAct/BioGRID) [PMID 26496610]; NANS (BioGRID) [PMID 35271311]; NDOR1 (BioGRID) [PMID 22939629]; NDUFA3 (BioGRID) [PMID 35271311]; NOX5 (BioGRID) [PMID 33961781]; NUBP2 (BioGRID) [PMID 33961781]; OSBP2 (IntAct/BioGRID) [PMID 26496610]; PALB2 (BioGRID) [PMID 30560944]; PAPSS1 (IntAct/BioGRID) [PMID 26496610]; PATJ (IntAct/BioGRID) [PMID 26496610]; PCNA (BioGRID) [PMID 35271311]; PHF20L1 (IntAct/BioGRID) [PMID 26496610].
RNASEH2A interacts with POLDIP3 (IntAct/BioGRID) [PMID 26496610]; PRDX2 (IntAct/BioGRID) [PMID 26496610]; PSRC1 (IntAct/BioGRID) [PMID 26496610]; RAD51 (IntAct/BioGRID) [PMID 26496610, 30560944]; RIN3 (IntAct/BioGRID) [PMID 32552912]; RNASEH2B (IntAct/BioGRID) [PMID 22939629, 26344197, 26496610, 35271311]; RNASEH2C (IntAct/BioGRID) [PMID 22939629, 26496610, 33961781, 35271311]; RPA2 (BioGRID) [PMID 30560944]; SETD3 (BioGRID) [PMID 26344197]; SHMT2 (BioGRID) [PMID 22658674]; SLC25A13 (HPRD) [PMID 16189514]; SMARCA2 (BioGRID) [PMID 31753913]; TAF1 (BIND) [PMID 12808131]; TRIM25 (BioGRID) [PMID 29117863]; TTF1 (IntAct/BioGRID) [PMID 26496610]; UBQLN2 (BioGRID) [PMID 33277362]; UGDH (BioGRID) [PMID 22863883].
RNASEH2A is in a complex with RNASEH2B (IntAct) [PMID 14681455, 21177858]; RNASEH2C (IntAct) [PMID 14681455, 21177858].